Organism: Aspergillus nidulans FGSC A4
Source: Gene Ontology annotations
Aspect: molecular function
Evidence codes: IBA biological aspect of ancestor

Genes annotated directly: enables, IBA (88):
ANIA_06454, ANIA_02814, ANIA_01276, ANIA_07938, ANIA_08112, ANIA_01109, ANIA_08394, ANIA_08467, ANIA_08737, ANIA_02601, ANIA_08464, ANIA_00938, ANIA_08889, ANIA_05551, ANIA_10658, ANIA_09173, ANIA_04148, ANIA_07866, ANIA_01577, ANIA_06805, ANIA_06811, ANIA_07088, ANIA_08084, ANIA_02475, ANIA_03990,
ANIA_02585, ANIA_05860, ANIA_04630, ANIA_07097, ANIA_03220, ANIA_09295, ANIA_02584, ANIA_05304, ANIA_01865, ANIA_05067, ANIA_04621, mfsA, hxt8, ANIA_09184, ANIA_03199, ANIA_09169, ANIA_03357, ANIA_04277, ANIA_05734, ANIA_02665, ANIA_01889, ANIA_00501, ANIA_02614, ANIA_03836, qutD,
ANIA_11029, ANIA_07667, ANIA_06669, ANIA_03261, ANIA_05917, ANIA_03515, ANIA_06834, ANIA_00233, ANIA_01830, ANIA_07067, ANIA_06831, ANIA_04590, ANIA_07344, ANIA_05029, ANIA_05263, ANIA_08400, ANIA_05050, ANIA_02974, fmqE, ANIA_03233, ANIA_02958, ANIA_07119, ANIA_10891, ANIA_06848, ANIA_05104,
ANIA_03115, ANIA_02544, ANIA_06923, ANIA_08347, ANIA_00250, ANIA_02466, ANIA_03204, ANIA_06098, ANIA_03498, ANIA_08972, ANIA_08448, ANIA_00713, ANIA_01797

Further genes annotated to more specific terms (2):
ANIA_02982, ANIA_02289

GO term: carbohydrate:proton symporter activity
Enables the transfer of a solute or solutes from one side of a membrane to the other according to the reaction: carbohydrate(out) + H+(out) = carbohydrate(in) + H+(in).
Identifier: GO:0005351
Synonyms: proton:sugar symporter activity; sugar:hydrogen symporter activity
Parent terms: is a carbohydrate:monoatomic cation symporter activity; is a solute:proton symporter activity
Child terms with annotated genes: sucrose:proton symporter activity (2); hexose:proton symporter activity (2)
